Disease: cone-rod dystrophy 19
Species: Homo sapiens
Database: Alliance of Genome Resources disease annotations
Description: A cone-rod dystrophy that has material basis in homozygous or compound heterozygous mutation in the TTLL5 gene on chromosome 14q24.
Identifier: DOID:0111025
Synonyms: CORD19; TTLL5-RELATED CONDITION; TTLL5-RELATED DISORDERS
Parent terms: is a cone-rod dystrophy; is a retinitis pigmentosa
Evidence codes: IAGP association of genotype and phenotype

Associated genes (1):
- TTLL5 (tubulin tyrosine ligase like 5): implicated, IAGP
